Organism: Homo sapiens
Source: Orphanet rare diseases and associated genes

Associated genes (1):
- PTEN (phosphatase and tensin homolog): disease-causing germline mutation(s) (loss of function)

Disease: Cowden syndrome
A genodermatosis characterized by the presence of multiple hamartomas in various tissues and an increased risk for malignancies of the breast, thyroid, endometrium, kidney and colorectum. When CS is accompanied by germline PTEN mutations, it belongs to the PTEN hamartoma tumor syndrome (PHTS) group.
Identifier: ORPHA:201
Parent terms: is a PTEN hamartoma tumor syndrome; is a Intestinal polyposis syndrome; is a Rare genetic nevus; is a Genetic digestive tract tumor; is a Inherited gynecological cancer-predisposing syndrome; is a Rare nevus
